endonucleolytic cleavage in ITS1 to separate SSU-rRNA from 5.8S rRNA and LSU-rRNA from tricistronic rRNA transcript (SSU-rRNA 5.8S rRNA LSU-rRNA)
Homo sapiens, miEAA, miRPathDB GO Biological process mature

microRNAs (1):
- hsa-miR-16-5p
